megakaryocyte erythroid progenitor cell
Danio rerio, Alliance of Genome Resources curated wild-type expression

A progenitor cell committed to the megakaryocyte and erythroid lineages.

Identifier: ZFA:0009022
Synonyms: colony forming unit erythroid megakaryocyte; MEP
Parent terms: is a anatomical entity; is a hematopoietic cell
Aspect: zebrafish anatomy

Genes expressed here (1):
- gata1a (GATA binding protein 1a): (Segmentation:20-25 somites, RNA in situ) PMID:18156164
